Organism: Mus musculus
Source: Enrichr library MGI Mammalian Phenotype 2017
Set type: genes associated with a phenotype

Genes (24):
- Abcc4 (ATP-binding cassette, sub-family C member 4)
- Adcy1 (adenylate cyclase 1)
- Adcy8 (adenylate cyclase 8)
- Bambi (BMP and activin membrane-bound inhibitor)
- Cacna1b (calcium channel, voltage-dependent, N type, alpha 1B subunit)
- Calca (calcitonin/calcitonin-related polypeptide, alpha)
- Cnr1 (cannabinoid receptor 1)
- Drgx (dorsal root ganglia homeobox)
- Faah (fatty acid amide hydrolase)
- Grik1 (glutamate receptor, ionotropic, kainate 1)
- Hdc (histidine decarboxylase)
- Htr3a (5-hydroxytryptamine (serotonin) receptor 3A)
- Kcnip3 (Kv channel interacting protein 3, calsenilin)
- Pirt (phosphoinositide-interacting regulator of transient receptor potential channels)
- Pomk (protein-O-mannose kinase)
- Prokr1 (prokineticin receptor 1)
- Ptger1 (prostaglandin E receptor 1 (subtype EP1))
- Ptgs2 (prostaglandin-endoperoxide synthase 2)
- Scn9a (sodium channel, voltage-gated, type IX, alpha)
- Tacr1 (tachykinin receptor 1)
- Trpa1 (transient receptor potential cation channel, subfamily A, member 1)
- Trpm3 (transient receptor potential cation channel, subfamily M, member 3)
- Trpv1 (transient receptor potential cation channel, subfamily V, member 1)
- Trpv4 (transient receptor potential cation channel, subfamily V, member 4)

Set: MP:0008531 increased chemical nociceptive threshold
